# abnormal tarsal bone morphology

Organism: Mus musculus
Source: Mouse Genome Informatics, Mammalian Phenotype annotations of single-gene genotypes

any structural anomaly of any of the eight bones of the instep of the paw/foot: tibiale, talus, calcaneus, navicular, 3 cuneiform, and cuboid bones

Genes whose perturbation gives this phenotype (22):
- Zeb1 (zinc finger E-box binding homeobox 1): Zeb1<tm2Yhi>/Zeb1<tm2Yhi> PMID:9389660
- Cyp51 (cytochrome P450, family 51): Cyp51<tm1.1Bfro>/Cyp51<tm1.1Bfro> PMID:21705796
- Fgfr1 (fibroblast growth factor receptor 1): Fgfr1<tm2Jrt>/Fgfr1<tm2Jrt> PMID:9694798; Fgfr1<tm1Jrt>/Fgfr1<tm2Jrt> PMID:9694798; Fgfr1<tm4Jrt>/Fgfr1<tm4Jrt> PMID:9694798
- Foxc1 (forkhead box C1): Foxc1<tm1Blh>/Foxc1<tm1Blh> PMID:9635428; Foxc1<ch>/Foxc1<ch>
- Lx (luxate): Lx/Lx PMID:24539709
- Hs6st1 (heparan sulfate 6-O-sulfotransferase 1): Hs6st1<tm1Kkm>/Hs6st1<tm1Kkm> PMID:17405882
- Zbtb16 (zinc finger and BTB domain containing 16): Zbtb16<tm1Ppp>/Zbtb16<tm1Ppp> PMID:10835630; Zbtb16<lu>/Zbtb16<lu>
- Sox8 (SRY (sex determining region Y)-box 8): Sox8<tm1Weg>/Sox8<tm1Weg> PMID:11564878
- Scube3 (signal peptide, CUB domain, EGF-like 3): Scube3<m1Mhda>/Scube3<m1Mhda> PMID:27815347
- Rab23 (RAB23, member RAS oncogene family): Rab23<opb>/Rab23<opb> PMID:7720556
- Gdf5 (growth differentiation factor 5): Gdf5<bp-3J>/Gdf5<bp-3J> PMID:8145850; Gdf5<bp-J>/Gdf5<bp-J> PMID:8145850
- Ift88 (intraflagellar transport 88): Ift88<Tg737Rpw>/Ift88<Tg737Rpw> PMID:12701101
- Dbf (doublefoot): Dbf/Dbf<+> PMID:9758139
- Hoxd13 (homeobox D13): Hoxd13<spdh>/Hoxd13<spdh> PMID:9580668; Hoxd13<Dyc>/Hoxd13<Dyc> PMID:19546318
- Dh (dominant hemimelia): Dh/Dh<+> PMID:10590396
- Gdf6 (growth differentiation factor 6): Gdf6<tm1Kng>/Gdf6<tm1Kng> PMID:12606286
- Os (oligosyndactylism): Os/Os<+>
- Slc10a7 (solute carrier family 10 (sodium/bile acid cotransporter family), member 7): Slc10a7<tm1a(EUCOMM)Hmgu>/Slc10a7<tm1a(EUCOMM)Hmgu> PMID:30082715
- Cilk1 (ciliogenesis associated kinase 1): Cilk1<tm1.1Zfu>/Cilk1<tm1.1Zfu> PMID:29098359
- Pitx1 (paired-like homeodomain transcription factor 1): Pitx1<tm1Rsd>/Pitx1<tm1Rsd> PMID:10049363
- Smad3 (SMAD family member 3): Smad3<tm1Cxd>/Smad3<tm1Cxd> PMID:11285272
- Hoxa13 (homeobox A13): Hoxa13<Hd>/Hoxa13<Hd> PMID:5519671; Hoxa13<tm1Ipc>/Hoxa13<tm1Ipc> PMID:8898214; Hoxa13<tm2Ipc>/Hoxa13<tm2Ipc> PMID:8898214

Further genes annotated to more specific terms (19):
aol, Bmpr1b, Ccn3, Chst11, cl, Fign, Fmn1, Glce, Gli3, Hottip, Hoxa11, Ids, Jag2, Plagl1, Sox11, Tbx3, Tbx4, Tent5a, Zic2

Identifier: MP:0005104
Synonyms: abnormal tarsals morphology; abnormal tarsus morphology
Parent terms: is a abnormal autopod morphology; is a abnormal limb bone morphology
Child terms with annotated genes: abnormal talus morphology (6); fused tarsal bones (12); abnormal navicular morphology (2); abnormal calcaneum morphology (8); absent tarsus bones (2)
